Organism: Danio rerio
Source: ZFIN single-gene phenotypes, by affected structure or process
Aspect: zebrafish anatomy

Genes whose perturbation gives this phenotype (4):
- kctd12.2 (potassium channel tetramerization domain containing 12, tandem duplicate 2): (dendrite increased volume) kctd12.2<fh312/fh312> (AB) ZDB-PUB-110713-37
- ulk2 (unc-51 like autophagy activating kinase 2): (dendrite decreased volume) AB + MO2-ulk2 ZDB-PUB-110713-37
- kiss1 (KiSS-1 metastasis suppressor): (absent) kiss1<sq1sj/sq1sj>; sqKR11Et ZDB-PUB-170524-8
- wls (Wnt ligand secretion mediator): (absent) wls<c186/c186> (AB) ZDB-PUB-150628-4

Phenotype: ventral habenular nucleus
Habenular nucleus positioned ventromedially to the dorsal habenular nuclei. The ventral habenular nuclei are paired and symmetrical, each have a conical shape defined by a wide rostral end, occupying the entire anterior region of the habenula, and a narrow caudal end. The axons of the ventral habenular nucleus passed laterally through the interpeduncular nucleus and projected to the ventral part of the median raphe.  The ventral habenular nucleus is homolog mammalian lateral habenular nucleus.
Identifier: ZFA:0000302
Parent terms: is a brain nucleus; part of habenula
